# diphosphomevalonate decarboxylase activity

Organism: Candida tropicalis MYA-3404
Source: Gene Ontology annotations
Aspect: molecular function
Evidence codes: IEA electronic annotation

Catalysis of the reaction: (R)-5-diphosphomevalonate + ATP = ADP + CO2 + H+ + isopentenyl diphosphate + phosphate.

Genes annotated directly (1):
- MVD (diphosphomevalonate decarboxylase): enables, IEA

Identifier: GO:0004163
Parent terms: is a carboxy-lyase activity
